Organism: Homo sapiens
Source: singleCellBase
Tissue: Colon

Markers, PMID 32451460 (3):
- RGS5 (regulator of G protein signaling 5)
- PGLYRP2 (peptidoglycan recognition protein 2)
- ACTA2 (actin alpha 2, smooth muscle)

Markers, PMID 32451460 (6):
ACTA2 CNN1 DES MYH11 SYNPO2 TAGLN

Markers, PMID 32451460 (3):
PLP1 S100B SOX10

Cell type: Stromal cells, Colon
Subtypes: Pericytes; Vascular smooth mus cle cells; Enteric glial cells
Papers: Lineage-dependent gene expression programs influence the immune landscape of colorectal cancer
